GO term: modified amino acid catabolic process
Species: Aspergillus nidulans FGSC A4
Database: Gene Ontology annotations
Description: The chemical reactions and pathways resulting in the breakdown of compounds derived from amino acids, organic acids containing one or more amino substituents.
Identifier: GO:0042219
Synonyms: amino acid derivative catabolic process; cellular amino acid derivative breakdown; cellular amino acid derivative catabolic process; cellular amino acid derivative catabolism; cellular amino acid derivative degradation; cellular modified amino acid breakdown
Parent terms: is a modified amino acid metabolic process; is a catabolic process
Child terms with annotated genes: phosphatidylserine catabolic process (1); glutathione catabolic process (8); prenylcysteine catabolic process (1)
Aspect: biological process
Evidence codes: IEP expression pattern

Genes annotated directly (1):
- ANIA_08123 (protein faoA): acts upstream of or within, IEP PMID:12375102

Further genes annotated to more specific terms (10):
- ANIA_01879 (glutamine amidotransferase subunit DUG2)
- ANIA_08779 (uncharacterized protein)
- ANIA_03057 (putative prenylcysteine lyase)
- ANIA_03972 (5-oxoprolinase)
- ANIA_02988 (gamma-glutamylcyclotransferase)
- ANIA_03459 (metallodipeptidase)
- atg15 (triglyceride lipase ATG15)
- ANIA_01092 (glutamine amidotransferase subunit DUG3)
- ANIA_10444 (gamma-glutamyltransferase)
- ANIA_05652 (uncharacterized protein)
